Set: Thymus-mesothelial cell
Species: Homo sapiens
Database: Harmonizome dataset Tabula Sapiens Gene-Cell Associations
Description: mesothelial cell from thymus associated with CL_0000077 (Tabula Sapiens)
Set type: cell type
Association: gene-cell type associations by differential expression of gene across cell types
Measurement: gene expression by RNA-seq

Genes (100):
- ITLN1 (intelectin 1)
- TCEAL6 (transcription elongation factor A like 6)
- CARNS1 (carnosine synthase 1)
- ITLN2 (intelectin 2)
- SYT4 (synaptotagmin 4)
- TMEM151A (transmembrane protein 151A)
- CALB2 (calbindin 2)
- MSLN (mesothelin)
- PKHD1L1 (PKHD1 like 1)
- BRINP2 (BMP/retinoic acid inducible neural specific 2)
- CFB (complement factor B)
- GALNT9 (polypeptide N-acetylgalactosaminyltransferase 9)
- CLDN15 (claudin 15)
- SLC7A4 (solute carrier family 7 member 4)
- BCHE (butyrylcholinesterase)
- RSPO1 (R-spondin 1)
- CHAC1 (ChaC glutathione specific gamma-glutamylcyclotransferase 1)
- KCNH5 (potassium voltage-gated channel subfamily H member 5)
- MCHR2 (melanin concentrating hormone receptor 2)
- MYRF (myelin regulatory factor)
- BCO2 (beta-carotene oxygenase 2)
- TTN (titin)
- ENO3 (enolase 3)
- TPM1 (tropomyosin 1)
- MGARP (mitochondria localized glutamic acid rich protein)
- HACD1 (3-hydroxyacyl-CoA dehydratase 1)
- PEBP4 (phosphatidylethanolamine binding protein 4)
- SYNPO2L (synaptopodin 2 like)
- SEMA3B (semaphorin 3B)
- MACROD2 (mono-ADP ribosylhydrolase 2)
- CACNA2D2 (calcium voltage-gated channel auxiliary subunit alpha2delta 2)
- SERTM1 (serine rich and transmembrane domain containing 1)
- EHHADH (enoyl-CoA hydratase and 3-hydroxyacyl CoA dehydrogenase)
- KHK (ketohexokinase)
- EEF1A2 (eukaryotic translation elongation factor 1 alpha 2)
- ALOX15 (arachidonate 15-lipoxygenase)
- KLK1 (kallikrein 1)
- RAB11FIP3 (RAB11 family interacting protein 3)
- CRB2 (crumbs cell polarity complex component 2)
- SLC8A1 (solute carrier family 8 member A1)
- PYGM (glycogen phosphorylase, muscle associated)
- CSTB (cystatin B)
- ROM1 (retinal outer segment membrane protein 1)
- GSTM3 (glutathione S-transferase mu 3)
- SLC25A4 (solute carrier family 25 member 4)
- CLIC3 (CLIC family member 3)
- BAMBI (BMP and activin membrane bound inhibitor)
- ACTN2 (actinin alpha 2)
- MMP15 (matrix metallopeptidase 15)
- KLHL31 (kelch like family member 31)
- NEBL (nebulette)
- PHYHIP (phytanoyl-CoA 2-hydroxylase interacting protein)
- TGM1 (transglutaminase 1)
- PBLD (phenazine biosynthesis like protein domain containing)
- CDON (cell adhesion associated, oncogene regulated)
- UPK1B (uroplakin 1B)
- GNMT (glycine N-methyltransferase)
- LAPTM4B (lysosomal protein transmembrane 4 beta)
- MGAT4C (MGAT4 family member C)
- OBSCN (obscurin, cytoskeletal calmodulin and titin-interacting RhoGEF)
- CMBL (carboxymethylenebutenolidase homolog)
- CRYZ (crystallin zeta)
- SLC13A3 (solute carrier family 13 member 3)
- CACNB2 (calcium voltage-gated channel auxiliary subunit beta 2)
- AK4 (adenylate kinase 4)
- HSPB7 (heat shock protein family B (small) member 7)
- MLLT11 (MLLT11 transcription factor 7 cofactor)
- CRYAB (crystallin alpha B)
- EMC10 (ER membrane protein complex subunit 10)
- FLNC (filamin C)
- AKR1B1 (aldo-keto reductase family 1 member B)
- TMOD1 (tropomodulin 1)
- PFKP (phosphofructokinase, platelet)
- NAV1 (neuron navigator 1)
- PDZK1IP1 (PDZK1 interacting protein 1)
- PLA2G1B (phospholipase A2 group IB)
- FILIP1 (filamin A interacting protein 1)
- CCDC80 (coiled-coil domain containing 80)
- ALDH1A2 (aldehyde dehydrogenase 1 family member A2)
- PKP2 (plakophilin 2)
- ALDH1B1 (aldehyde dehydrogenase 1 family member B1)
- PHYHIPL (phytanoyl-CoA 2-hydroxylase interacting protein like)
- RARRES1 (retinoic acid receptor responder 1)
- LRRK2 (leucine rich repeat kinase 2)
- PPP1R12B (protein phosphatase 1 regulatory subunit 12B)
- SLC3A1 (solute carrier family 3 member 1)
- SLC16A4 (solute carrier family 16 member 4)
- PEG10 (paternally expressed 10)
- SPEG (striated muscle enriched protein kinase)
- CRYL1 (crystallin lambda 1)
- TIMP1 (TIMP metallopeptidase inhibitor 1)
- ISYNA1 (inositol-3-phosphate synthase 1)
- RND2 (Rho family GTPase 2)
- SLC4A4 (solute carrier family 4 member 4)
- HHIP (hedgehog interacting protein)
- C1QTNF4 (C1q and TNF related 4)
- NKX3-1 (NK3 homeobox 1)
- GCHFR (GTP cyclohydrolase I feedback regulator)
- FGF18 (fibroblast growth factor 18)
- SNTA1 (syntrophin alpha 1)
